Organism: Homo sapiens
Source: Harmonizome dataset GO Biological Process Annotations 2015
Set type: biological process

Genes (437):
ABCG1, ASIC3, AZGP1, CA6, CASQ2, CASR, CST1, CST2, CST4, CYB5R4, DRGX, FFAR4, GCK, GNAT1, GNAT2, GNAT3, KCNIP2, KCNMB1, KCNMB2, KCNMB3, KCNMB4, LBP, LPO, LY96, NKX6-1,
NOD2, OR10A2, OR10A3, OR10A4, OR10A5, OR10A6, OR10A7, OR10AD1, OR10AG1, OR10C1, OR10G3, OR10G4, OR10G7, OR10G8, OR10G9, OR10H1, OR10H2, OR10H3, OR10H4, OR10H5, OR10J1, OR10J3, OR10J5, OR10K1, OR10K2,
OR10P1, OR10Q1, OR10R2, OR10S1, OR10T2, OR10V1, OR10W1, OR10X1, OR10Z1, OR11A1, OR11G2, OR11H1, OR11H12, OR11H2, OR11H4, OR11H6, OR11L1, OR12D2, OR12D3, OR13A1, OR13C2, OR13C3, OR13C4, OR13C5, OR13C8,
OR13C9, OR13D1, OR13F1, OR13G1, OR13H1, OR13J1, OR14A16, OR14C36, OR14I1, OR14J1, OR1A1, OR1A2, OR1B1, OR1C1, OR1D2, OR1D5, OR1E1, OR1E2, OR1F1, OR1G1, OR1I1, OR1J1, OR1J2, OR1J4, OR1K1,
OR1L1, OR1L3, OR1L4, OR1L6, OR1L8, OR1M1, OR1N1, OR1N2, OR1Q1, OR1S1, OR1S2, OR2A12, OR2A14, OR2A2, OR2A25, OR2A4, OR2A5, OR2AE1, OR2AG1, OR2AG2, OR2AK2, OR2AP1, OR2AT4, OR2B11, OR2B2,
OR2B3, OR2B6, OR2C1, OR2C3, OR2D2, OR2D3, OR2F1, OR2F2, OR2G2, OR2G3, OR2G6, OR2H1, OR2H2, OR2J2, OR2J3, OR2K2, OR2L13, OR2L2, OR2L3, OR2L5, OR2L8, OR2M2, OR2M3, OR2M4, OR2M5,
OR2M7, OR2S2, OR2T1, OR2T10, OR2T11, OR2T12, OR2T2, OR2T27, OR2T29, OR2T3, OR2T33, OR2T34, OR2T35, OR2T4, OR2T5, OR2T6, OR2T8, OR2V1, OR2V2, OR2W1, OR2W3, OR2W5, OR2Y1, OR2Z1, OR3A1,
OR3A2, OR3A3, OR4A15, OR4A16, OR4A47, OR4A5, OR4B1, OR4C11, OR4C12, OR4C13, OR4C15, OR4C16, OR4C3, OR4C46, OR4C6, OR4D1, OR4D10, OR4D11, OR4D2, OR4D5, OR4D6, OR4D9, OR4F15, OR4F17, OR4F21,
OR4F4, OR4F5, OR4F6, OR4K1, OR4K13, OR4K14, OR4K15, OR4K17, OR4K2, OR4K5, OR4L1, OR4M1, OR4M2, OR4N2, OR4N5, OR4P4, OR4Q3, OR4S1, OR4S2, OR4X1, OR4X2, OR51A2, OR51A4, OR51A7, OR51B2,
OR51B4, OR51B5, OR51B6, OR51D1, OR51E1, OR51E2, OR51F2, OR51G1, OR51G2, OR51I1, OR51I2, OR51L1, OR51M1, OR51Q1, OR51S1, OR51T1, OR51V1, OR52A1, OR52A5, OR52B2, OR52B4, OR52B6, OR52D1, OR52E2, OR52E4,
OR52E6, OR52E8, OR52H1, OR52I1, OR52I2, OR52J3, OR52K1, OR52K2, OR52L1, OR52M1, OR52N1, OR52N2, OR52N4, OR52N5, OR52R1, OR52W1, OR56A1, OR56A3, OR56A4, OR56A5, OR56B1, OR56B4, OR5A1, OR5A2, OR5AC2,
OR5AK2, OR5AN1, OR5AP2, OR5AR1, OR5AS1, OR5AU1, OR5B12, OR5B17, OR5B2, OR5B21, OR5B3, OR5C1, OR5D13, OR5D14, OR5D16, OR5D18, OR5F1, OR5H1, OR5H14, OR5H15, OR5H2, OR5H6, OR5I1, OR5J2, OR5K1,
OR5K2, OR5K3, OR5K4, OR5L1, OR5L2, OR5M1, OR5M10, OR5M11, OR5M3, OR5M8, OR5M9, OR5P2, OR5P3, OR5T1, OR5T2, OR5T3, OR5V1, OR5W2, OR6A2, OR6B1, OR6B2, OR6B3, OR6C1, OR6C2, OR6C3,
OR6C4, OR6C6, OR6C65, OR6C68, OR6C70, OR6C74, OR6C75, OR6C76, OR6F1, OR6K2, OR6K3, OR6K6, OR6M1, OR6N1, OR6N2, OR6P1, OR6Q1, OR6S1, OR6T1, OR6V1, OR6X1, OR6Y1, OR7A10, OR7A17, OR7A5,
OR7C1, OR7C2, OR7D2, OR7D4, OR7E24, OR7G1, OR7G2, OR7G3, OR8A1, OR8B12, OR8B2, OR8B3, OR8B4, OR8B8, OR8D1, OR8D2, OR8D4, OR8G1, OR8G5, OR8H1, OR8H2, OR8H3, OR8I2, OR8J1, OR8J3,
OR8K1, OR8K3, OR8K5, OR8S1, OR8U1, OR8U3, OR8U9, OR9A2, OR9A4, OR9G1, OR9G4, OR9I1, OR9K2, OR9Q1, OR9Q2, P2RX2, PDX1, PIGR, PIP, PKD1L3, PKD2L1, RTP3, RTP4, RYR2, SCARB1,
SOD2, SSC5D, STIM1, SYT1, TAAR5, TAS1R1, TAS1R2, TAS1R3, TAS2R1, TAS2R10, TAS2R13, TAS2R14, TAS2R16, TAS2R19, TAS2R3, TAS2R30, TAS2R31, TAS2R38, TAS2R39, TAS2R4, TAS2R40, TAS2R41, TAS2R43, TAS2R46, TAS2R5,
TAS2R50, TAS2R60, TAS2R7, TAS2R8, TAS2R9, TGFB3, TLR1, TLR2, TLR4, TLR6, TREM2, TRPA1

Gene set: detection of chemical stimulus
The series of events in which a chemical stimulus is received by a cell and converted into a molecular signal. (Gene Ontology, GO_0009593)
Link: http://amigo.geneontology.org/amigo/term/GO:0009593
